GO term: triplex DNA binding
Species: Macaca mulatta
Database: Gene Ontology annotations
Description: Binding to a DNA triple helix. The formation of triple helical DNA has been evoked in several cellular processes including transcription, replication, and recombination.
Identifier: GO:0045142
Parent terms: is a DNA binding
Aspect: molecular function
Evidence codes: IEA electronic annotation

Genes annotated directly (2):
- DDX11 (DEAD/H-box helicase 11): enables, IEA
- DHX9 (DExH-box helicase 9): enables, IEA
